# MIR168

Organism: Arabidopsis thaliana
Source: miEAA, miRBase Family precursor

microRNAs (2):
ath-MIR168a, ath-MIR168b
